Organism: Mus musculus
Source: Enrichr library Mouse Gene Atlas
Set type: genes expressed above or below average in a tissue or tissue sample
Resource: http://biogps.org/downloads/

Genes (206):
9330121J05Rik, Mterf3, Zfp619, Eif2ak3, Slain2, Taok3, Usp7, Or5d18, Edar, 4930597G03Rik, D830016K09Rik, Cpne3, Iqgap1, Zfp622, Micu1, Uqcrq, C77626, Rbm41, Kmt5b, Krtap4-25, Bmal1, Ubap2l, Rps17, Cer1, Trp53bp1,
Neil1, Vmn1r53, Il16, A430106A12Rik, 4930523C07Rik, D2Ertd63e, 6330575P09RIK, Serpinb12, Srsf7, Gnl3l, Kctd3, Cox7c, LOC100502856, Slc4a8, Jakmip1, Fancc, R3hdm4, Nedd9, Rttn, Hbb-bh1, Mbd1, Trhr2, Rpl35, Fcrla, Fcrl1, Il5ra,
5330403D14Rik, Zfp433, Unc45a, LOC100502665, 4930426D05Rik, Iglv1, Acot5, Abl1, Zfp846, Sp110, Aicda, 5430435K18Rik, Syk, Shprh, Ulk2, Cep295, E330020D12Rik, Prepl, Ap5z1, Gmcl1, Rnpepl1, Map9, Ubr1, Tmod3, Myo19,
Nol7, Vmn2r-ps129, Sys1, Gtf3c1, Vmn1r54, Ap3d1, Puf60, 5033425B01Rik, Phf14, Fam167a, 5031425E22Rik, Ikzf3, Septin6, 4930556H04Rik, Bcar3, 4930511E03Rik, E130215H24Rik, Naa35, Zfp944, Foxp4, Kdm5c, Klhl14, Mtdh, Gm11696, Atg16l2,
C76662, Eda, Mideas, Pag1, St3gal6, Plekha2, Ubxn7, Trim60, A230048O21Rik, Mynn, Gfra2, Dus4l, Dennd5b, Becn1, Ablim1, Epc1, Fanca, Slf2, Pnrc2, C76876, Dnah9, Phf7, E230008O15Rik, Bclaf1, Pcgf3,
4930556A17Rik, Srpk3, Mbd4, Ankrd44, Igh-VJ558, Edaradd, Ebna1bp2, 4731417B20Rik, Rexo1, Qsox1, Hip1r, Kat7, Rtel1, Foxn1, Hdgfl2, Ighm, Zfp706, Trmt6, Whrn, Gpcpd1, Myo1e, Myo1c, Zbtb37, Carns1, D3Ertd229e, Npff,
Slc39a9, Mkln1, D7Ertd495e, Tmc1, Rc3h2, Angptl1, 4930573G07Rik, Heatr6, Zfp182, Vps18, Klhl24, Pcdhb1, Elk4, Tlk2, GM1409, Afg2a, Rnf181, C430042M11Rik, Gm3227, 4930556J24Rik, A630001G21Rik, Dnhd1, Cklf, Nfrkb, Avl9,
Mrpl3, D030059C06Rik, Atmin, Slamf6, Vti1a, C80865, 6030442K20Rik, Niban3, Lactbl1, Chd1, Zfp974, Arhgap12, C130070B15Rik, A130033P14, Slc6a21, Rprd2, Clec16a, Pip4k2b, Pax5, Osgepl1, Cyld, Pola2, Proser1, AU022297, Cnbd2,
Slc46a2, Recql5, Dxz4, Srr

Gene list: B-cells GL7 positive KLH
